Organism: Canis lupus familiaris
Source: Gene Ontology annotations
Aspect: cellular component
Evidence codes: IEA electronic annotation; ISS sequence or structural similarity

Genes annotated directly (1):
- CTNNB1 (catenin beta 1): part of, IEA; ISS

Genes annotated directly: part of, IEA (26):
CHD4, DDIT3, FOS, GATA1, GTF2B, HESX1, HHEX, LEF1, NFE2, NFE2L2, NFYA, NUPR1, PARP1, POLR2H, RAD51, RAD52, SOX12, ST18, SUZ12, TBX5, TCF7L2, TOP1, TREX1, XRCC5, XRCC6,
ZBTB17

Further genes annotated to more specific terms (138):
- A0A8I3NBB6
- A0A8I3NEW3
- A0A8I3NGE8
- A0A8I3NNQ0
- A0A8I3NQQ8
- A0A8I3NV88
- A0A8I3NWA6
- A0A8I3NXI1
- A0A8I3NZV6
- A0A8I3PE27
- A0A8I3PLP3
- A0A8I3PMJ3
- A0A8I3PMM4
- A0A8I3PS44
- A0A8I3PSC0
- A0A8I3PWM3
- A0A8I3PWQ3
- A0A8I3Q3X7
- A0A8I3Q8U2
- A0A8I3S3G2
- A0A8I3S8M0
- ACD (ACD shelterin complex subunit and telomerase recruitment factor)
- BCAS2 (BCAS2 pre-mRNA processing factor)
- BRD8 (bromodomain containing 8)
- BRF1 (BRF1 RNA polymerase III transcription initiation factor subunit)
- BRF2 (BRF2 RNA polymerase III transcription initiation factor subunit)
- CDC45 (cell division cycle 45)
- CDC5L (cell division cycle 5 like)
- CENPA (centromere protein A)
- CTC1 (CST telomere replication complex component 1)
- DMAP1 (DNA methyltransferase 1 associated protein 1)
- DONSON (DNA replication fork stabilization factor DONSON)
- EP400 (E1A binding protein p400)
- EPC2 (enhancer of polycomb homolog 2)
- ERCC3 (ERCC excision repair 3, TFIIH core complex helicase subunit)
- GINS1 (GINS complex subunit 1)
- GINS2 (GINS complex subunit 2)
- GINS3 (GINS complex subunit 3)
- GINS4 (GINS complex subunit 4)
- GTF2A1 (general transcription factor IIA subunit 1)
- GTF2H3 (general transcription factor IIH subunit 3)
- H1-0 (H1.0 linker histone)
- H1-1 (H1.1 linker histone, cluster member)
- H1-10 (H1.10 linker histone)
- H1-2 (H1.2 linker histone, cluster member)
- H1-3 (H1.3 linker histone, cluster member)
- H1-4 (H1.4 linker histone, cluster member)
- H1-5 (H1.5 linker histone, cluster member)
- H1-6 (H1.6 linker histone, cluster member)
- H1-8 (H1.8 linker histone)
- H2AC1 (H2A clustered histone 1)
- H2AC13 (H2A clustered histone 13)
- H2AC14 (H2A clustered histone 14)
- H2AC15 (H2A clustered histone 15)
- H2AC16 (H2A clustered histone 16)
- H2AC19 (H2A clustered histone 19)
- H2AC21 (H2A clustered histone 21)
- H2AC25 (H2A clustered histone 25)
- H2AC4 (H2A clustered histone 4)
- H2AC6 (H2A clustered histone 6)
- H2AC9 (H2A clustered histone 9)
- H2AJ (H2A.J histone)
- H2AX (H2A.X variant histone)
- H2AZ1 (H2A.Z variant histone 1)
- H2AZ2 (H2A.Z variant histone 2)
- H2BC15 (H2B clustered histone 15)
- H2BC2 (H2B clustered histone 2)
- H2BC21 (H2B clustered histone 21)
- H2BC26 (H2B clustered histone 26)
- H2BC3 (H2B clustered histone 3)
- H2BK1 (H2B.K variant histone 1)
- H2BL1 (H2B.L histone variant 1)
- H3C4 (H3 clustered histone 4)
- HELB (DNA helicase B)
- HP1BP3 (heterochromatin protein 1 binding protein 3)
- ING3 (inhibitor of growth family member 3)
- KAT6A (lysine acetyltransferase 6A)
- KAT6B (lysine acetyltransferase 6B)
- LOC102157138 (histone H2A.Z-like)
- LOC119864260 (histone H2B type 2-E1-like)
- LOC119867697 (histone H4)
- LOC119868496 (late histone H2B.L4-like)
- LOC119868799 (histone H2B type 2-E1-like)
- LOC119877881 (histone H3.1)
- LOC119877882 (histone H2B type 1-C/E/F/G/I)
- LOC611989 (histone H2B type 2-E1)
- LOC612779 (histone H3.3A-like)
- MACROH2A1 (macroH2A.1 histone)
- MACROH2A2 (macroH2A.2 histone)
- MBTD1 (mbt domain containing 1)
- MCM2 (minichromosome maintenance complex component 2)
- MCM3 (minichromosome maintenance complex component 3)
- MCM6 (minichromosome maintenance complex component 6)
- MCM7 (minichromosome maintenance complex component 7)
- MORF4L2 (mortality factor 4 like 2)
- MPHOSPH8 (M-phase phosphoprotein 8)
- MRGBP (MRG domain binding protein)
- ORC3 (origin recognition complex subunit 3)
- PLRG1 (pleiotropic regulator 1)
- POLA1 (DNA polymerase alpha 1, catalytic subunit)
- POLA2 (DNA polymerase alpha 2, accessory subunit)
- POLD2 (DNA polymerase delta 2, accessory subunit)
- POLD3 (DNA polymerase delta 3, accessory subunit)
- POLD4 (DNA polymerase delta 4, accessory subunit)
- POT1 (protection of telomeres 1)
- PRIM1 (DNA primase subunit 1)
- PRIM2 (DNA primase subunit 2)
- RAG1 (recombination activating 1)
- RAG2 (recombination activating 2)
- RECQL5 (RecQ like helicase 5)
- RPA2 (replication protein A2)
- RPA3 (replication protein A3)
- RPAP2 (RNA polymerase II associated protein 2)
- RPRD1A (regulation of nuclear pre-mRNA domain containing 1A)
- RPRD1B (regulation of nuclear pre-mRNA domain containing 1B)
- RPRD2 (regulation of nuclear pre-mRNA domain containing 2)
- RUVBL1 (RuvB like AAA ATPase 1)
- RUVBL2 (RuvB like AAA ATPase 2)
- SHPRH (SNF2 histone linker PHD RING helicase)
- SLC5A8 (solute carrier family 5 member 8)
- SLF1 (SMC5-SMC6 complex localization factor 1)
- SMARCAL1 (SWI/SNF related, matrix associated, actin dependent regulator of chromatin, subfamily a like 1)
- SPHK2 (sphingosine kinase 2)
- STN1 (STN1 subunit of CST complex)
- TAF10 (TATA-box binding protein associated factor 10)
- TEN1 (TEN1 subunit of CST complex)
- TERB1 (telomere repeat binding bouquet formation protein 1)
- TERF1 (telomeric repeat binding factor 1)
- TERF2 (telomeric repeat binding factor 2)
- TERF2IP (TERF2 interacting protein)
- TINF2 (TERF1 interacting nuclear factor 2)
- TNP1 (transition protein 1)
- TNP2 (transition protein 2)
- TONSL (tonsoku like, DNA repair protein)
- TWNK (twinkle mtDNA helicase)
- VPS72 (vacuolar protein sorting 72 homolog)
- WDR18 (WD repeat domain 18)
- XPA (XPA, DNA damage recognition and repair factor)

GO term: protein-DNA complex
A macromolecular complex containing both protein and DNA molecules.
Identifier: GO:0032993
Synonyms: DNA-protein complex
Parent terms: is a protein-containing complex
Child terms with annotated genes: telomere cap complex (10); nucleosome (82); replisome (20); DNA replication preinitiation complex (12); pre-replicative complex (2); DNA recombinase complex (2); transcription preinitiation complex (12)
